Organism: Arabidopsis thaliana
Source: Gene Ontology annotations
Aspect: molecular function
Evidence codes: EXP inferred from experiment; IEA electronic annotation

Genes annotated directly (5):
- UGT84A1 (UDP-Glycosyltransferase superfamily protein): enables, EXP PMID:11042211; EXP PMID:11187886; IEA
- UGT72E2 (UDP-Glycosyltransferase superfamily protein): enables, EXP PMID:11042211; EXP PMID:15907484; EXP PMID:16995900; EXP PMID:21149736; 2 more
- UGT84A3 (UDP-Glycosyltransferase superfamily protein): enables, EXP PMID:11042211; EXP PMID:11187886; IEA
- UGT84A4 (UDP-Glycosyltransferase superfamily protein): enables, EXP PMID:11187886; IEA
- UGT72E3 (UDP-Glycosyltransferase superfamily protein): enables, EXP PMID:11042211; EXP PMID:15907484; EXP PMID:24667164; IEA

GO term: hydroxycinnamate 4-beta-glucosyltransferase activity
Catalysis of the reaction: 4-coumarate + UDP-D-glucose = 4-O-beta-D-glucosyl-4-hydroxycinnamate + UDP. Also acts on ferulate, caffeate and sinapate, forming a mixture of 4-glucosides and glucose esters.
Identifier: GO:0047218
Parent terms: is a UDP-glucosyltransferase activity
